Transcription factor: LBD4 (AT1G31320)
Species: Arabidopsis thaliana
Database: AGRIS AtRegNet

Unconfirmed direct targets, activated, PMID 25265867 (1):
VND7
